# PMC3227962__F5

Organism: Homo sapiens
Source: Harmonizome dataset PFOCR Pathway Figure Associations 2023
Set type: pathway

Targets for intervention in the TGFB1 pathway (partial list) [, , ] (Pathway Figure Optical Character Recognition, )

Genes (9):
ROCK1 SMAD7 RHOA SMAD2 SMAD4 MTOR RHO SMAD3 PAK2

Study: PMC3227962
Link: https://pfocr.wikipathways.org/figures/PMC3227962__F5.html
